NONHSAG021292
Homo sapiens, miEAA, NPInter mature

microRNAs (2):
- hsa-miR-328-3p
- hsa-miR-377-3p
